# cholesterol storage (GO:0010878)

Organism: Homo sapiens
Source: miEAA, GO Annotations indirect mature

microRNAs (55):
hsa-miR-122-3p, hsa-miR-1303, hsa-miR-1321, hsa-miR-1827, hsa-miR-186-5p, hsa-miR-192-5p, hsa-miR-193b-3p, hsa-miR-215-5p, hsa-miR-2681-3p, hsa-miR-3664-3p, hsa-miR-3675-3p, hsa-miR-3929, hsa-miR-4270, hsa-miR-4433a-3p, hsa-miR-4441, hsa-miR-4453, hsa-miR-4478, hsa-miR-4538, hsa-miR-4649-3p, hsa-miR-4682, hsa-miR-4684-5p, hsa-miR-4695-5p, hsa-miR-4722-5p, hsa-miR-4739, hsa-miR-4756-5p,
hsa-miR-4768-3p, hsa-miR-485-5p, hsa-miR-500a-3p, hsa-miR-510-5p, hsa-miR-512-5p, hsa-miR-548ac, hsa-miR-548ae-3p, hsa-miR-548ah-3p, hsa-miR-548aj-3p, hsa-miR-548am-3p, hsa-miR-548aq-3p, hsa-miR-548bb-3p, hsa-miR-548d-3p, hsa-miR-548h-3p, hsa-miR-548j-3p, hsa-miR-548x-3p, hsa-miR-548z, hsa-miR-5690, hsa-miR-665, hsa-miR-6753-5p, hsa-miR-6754-5p, hsa-miR-6771-3p, hsa-miR-6808-5p, hsa-miR-6884-5p, hsa-miR-6893-5p,
hsa-miR-7113-5p, hsa-miR-7160-5p, hsa-miR-8077, hsa-miR-940, hsa-miR-98-5p
